Organism: Mus musculus
Source: DIANA-TarBase v9

Targets supported by HITS-CLIP (1):
- Sbno1 (strawberry notch 1)

microRNA: mmu-miR-1946a
